Organism: Homo sapiens
Source: miEAA, miRWalk GO mature

microRNAs (27):
hsa-let-7b-5p hsa-let-7d-5p hsa-let-7e-5p hsa-miR-10a-5p hsa-miR-1227-3p hsa-miR-124-3p hsa-miR-149-5p hsa-miR-18a-3p hsa-miR-192-5p hsa-miR-193b-3p hsa-miR-196a-5p hsa-miR-20a-5p hsa-miR-210-3p hsa-miR-215-5p hsa-miR-221-3p hsa-miR-222-3p hsa-miR-26b-3p hsa-miR-30a-5p hsa-miR-328-3p hsa-miR-335-5p hsa-miR-34a-5p hsa-miR-375-3p hsa-miR-615-3p hsa-miR-769-5p hsa-miR-877-3p
hsa-miR-93-5p hsa-miR-99a-5p

microRNA set: GO0000090 mitotic anaphase
